# TG(14:0/20:5(5Z,8Z,11Z,14Z,17Z)/18:2(9Z,12Z))

Organism: Homo sapiens
Source: Harmonizome dataset HMDB Metabolites of Enzymes
Set type: metabolite
Association: protein-metabolite associations by manual literature curation
Measurement: association by literature curation

Genes (34):
- CES1 (carboxylesterase 1)
- DGAT2 (diacylglycerol O-acyltransferase 2)
- PNLIP (pancreatic lipase)
- PNPLA4 (patatin like domain 4, phospholipase and triacylglycerol lipase)
- APOC3 (apolipoprotein C3)
- MOGAT1 (monoacylglycerol O-acyltransferase 1)
- LIPA (lipase A, lysosomal acid type)
- MGLL (monoglyceride lipase)
- MOGAT2 (monoacylglycerol O-acyltransferase 2)
- LPL (lipoprotein lipase)
- MTTP (microsomal triglyceride transfer protein)
- CPT2 (carnitine palmitoyltransferase 2)
- MOGAT3 (monoacylglycerol O-acyltransferase 3)
- CPT1B (carnitine palmitoyltransferase 1B)
- APOA4 (apolipoprotein A4)
- CETP (cholesteryl ester transfer protein)
- P4HB (prolyl 4-hydroxylase subunit beta)
- SLC27A1 (solute carrier family 27 member 1)
- APOA1 (apolipoprotein A1)
- CD36 (CD36 molecule (CD36 blood group))
- APOA5 (apolipoprotein A5)
- LIPG (lipase G, endothelial type)
- LIPF (lipase F, gastric type)
- PNPLA3 (patatin like domain 3, 1-acylglycerol-3-phosphate O-acyltransferase)
- PNLIPRP1 (pancreatic lipase related protein 1)
- PNLIPRP2 (pancreatic lipase related protein 2 (gene/pseudogene))
- CEL (carboxyl ester lipase)
- LIPC (lipase C, hepatic type)
- CPT1A (carnitine palmitoyltransferase 1A)
- APOB (apolipoprotein B)
- PLB1 (phospholipase B1)
- DGAT1 (diacylglycerol O-acyltransferase 1)
- LIPE (lipase E, hormone sensitive type)
- APOE (apolipoprotein E)

Link: http://www.hmdb.ca/metabolites/HMDB42856
